syndromic X-linked intellectual disability Nascimento type
Xenopus tropicalis, Alliance of Genome Resources disease annotations

A syndromic X-linked intellectual disability characterized by intellectual disability with dysmorphic features, including large head, synophrys, prominent supraorbital ridges, almond-shaped and deep-set eyes, large ears, wide mouth, myxedematous appearance, hirsutism, abnormal hair whorls, micropenis, and onychodystrophy that has material basis in mutation in the UBE2A gene on chromosome Xq24.

Identifier: DOID:0060820
Synonyms: MRXS30; MRXSN; Nascimento form of syndromic X-linked intellectual developmental disorder; syndromic X-linked intellectual developmental disorder, Nascimento type; syndromic X-linked mental retardation 30; syndromic X-linked mental retardation, Nascimento type
Parent terms: is a syndromic X-linked intellectual disability
Evidence codes: IEA electronic annotation

Associated genes (1):
- ube2a (ubiquitin conjugating enzyme E2 A): implicated via orthology, IEA based on UBE2A (Hsa)
